Hyper-IgM syndrome type 3
Homo sapiens, Orphanet rare diseases and associated genes

Identifier: ORPHA:101090
Parent terms: is a Hyper-IgM syndrome with susceptibility to opportunistic infections

Associated genes (1):
- CD40 (CD40 molecule): disease-causing germline mutation(s), PMID:11675497
